Organism: Rattus norvegicus
Source: Gene Ontology annotations (part 2 of 2)
Aspect: cellular component
Further genes annotated only to more specific terms: 450
Evidence codes: IBA biological aspect of ancestor; IDA direct assay; IEA electronic annotation; ISO sequence orthology; ISS sequence or structural similarity; TAS traceable author statement

Genes annotated directly: located in, ISO, continued:
Tp53, H1f1, Ccdc137, Hpse, Ercc5, Myo6, Smad9, Thoc6, Ptpa, Or13c9, Zfp599, Mfap1a, Hoxb9, Ube2v1, Bud23, LOC120093163, Pold2, H3c13, Steep1, Atm, Erf, Capg, Wdr33, Apobec3, Cfap20,
Ovca2, Med6, Usf2, Orc3, Ncapg2, Nfx1, Mutyh, Atf6, Morf4l2, Apex2, Foxp2, Gid8, Pfdn2, Hist1h2an, Kdm3a, C4h2orf42, Amz2, Gatad1, Fam98b, Nme7, Cenpt, Recql, Cpeb1, Sp110, Zfp462,
Bard1, Bex4, Poglut2, Srebf2, Wbp11, Timmdc1, Nanos3, Trrap, Krr1, Ing3, Tet1, Nkap, Hint1, LOC100911361, Trip4, Commd5, Tcl1a, Phf23, Adk, Tra2a, Fam193b, Fbxo11, Ube2m, Dact1, Rchy1,
Zfp606, Srsf9, Gtf2a1, Otx2, H2ac4, Nexmif, Psme3ip1, Polr3a, Pip5k1c, Shld2, Tfap2a, Phf5a, Mastl, Rbfox2, Irf2bpl, Ntaq1, Fam131b, Jpt1, Tshz3, Spred1, Rrm2, Smarce1, Neu3, Mcc, Pgbdf,
Wdr13, Rbl2, Nr3c2, Mcm4, Tox2, Chek1, Dusp2, Elf1, Hcfc2, Ppp2r3b, Faf1, Hsfy2, Bag6, Pax5, Yod1, Mad2l1bp, Esr2, Wbp4, Nucleolin, Ubp1, Srsf1, LOC120096281, Wwox, Taf4b, Foxp3,
Taf10, Sox12, Peli1, Snrpa1, Ankrd37, Mef2d, Map2k6, Nol6, Cul2, Champ1, Nr2c2, Zfp281, Snapc1, Foxa2, Dcps, Zfp219, Cryaa, Smarcd2, Cdca7, Sdcbp, Klf9, Dyrk3, Mybl1, Kat8, Dzip1,
Tbp, Arl2bp, Psmc1, Ss18l1, Spast, Kctd13, Map1s, Ccdc51, Mtf2, Sh3bp5, Hdac11, Nup50, Ranbp3, Gtf2a2, Daam2, Dnajc9, Atrx, Klf6, Sox3, Taf1, Rsl24d1, Babam1, Urod, Pole4, Rnf168,
Myt1, Htr2b, Dnajb6, Zfp46, Washc4, Bud13, Usp21, Fbxo32, Tsen34, Zfp672, Sra1, Esrra, Dlx1, Cggbp1, Zfp335, Nlrp1a, Klhl8, Tal1, Dnajc8, Setd6, Zbtb18, Opn3, Grhl2, Stn1, Swi5,
Arid5a, Zbed4, Adar, Lancl2, Zc3hc1, Snapc3, Clns1a, Pou3f4, Snw1, Rbm24, Abi2, Gss, Ctbp1, Glyr1, Dock10, Pbrm1, Zfp207, Wbp2, Cdk12, Elp4, Gtf3a, Cabin1, Cux1, Ep300, Narf,
Sox2, Rpa1, Tet2, Dntt, Ash1l, Elp5, Hoxa7, Tcf3, Wee2, Piwil4, Lrif1, Tcea1, Orc4, Bivm, Snrnp48, Clk2, Psmb7, Tnfaip8, Atoh7, Rnaseh2a, Uchl5, Cic, Ercc3, Cbx5, Ddx41,
Lyrm1, Prmt2, Commd1, Plppr1, Dffb, Cdkl2, Notch3, Uvssa, Syce2, Ppp1r13b, Lin28b, Mob1a, Glis1, Rad9a, Kmt2c, Nedd4, Rnf208, Sec14l2, Tra2b, Mri1, Ctnnbl1, Aldh1a3, Trim66, Chd5, Creb3l2,
Iws1, Cask, Fancf, Ipo5, Tfdp2, Hmbox1, Usp26, Khsrp, Ppp1r14a, Slc34a2, Onecut1, Ercc1, Hmgn5, Hnrnpab, Epc1, Gps1, Dscc1, Dpf2, Snrpd3, Nsrp1, Sap18, H2ac23, LOC120095693, Psmb5, Hivep2,
Kin, Dld, Casp6, Purb, Pdcl3, Hlf, Ccnf, Cse1l, Commd10, Ahctf1, Fam107b, Cbx8, Coprs, H2ac20, Tsen2, Nfs1, Vdr, Zup1, Efnb2, Cdc34, Trim26, Cdk2, Hspb2, Sgo2, Arid3a,
Tcea2, Usp10, Hinfp, Dcun1d3, Ubd, Runx2, Gper1, Scaf4, Cep164, Plrg1, Cpsf4, Nrcam, Skic8, Nhej1, Pkp3, Ddb1, Kdm1a, Sirt2, Pin1, Btbd10, Kif2a, H2ac25, Strada, Klf15, Rtp4,
Satb1, Anks1b, Msh2, Rnf187, Clock, Cebpg, Fem1a, Specc1, Actr8, Zim1, Ift38, Six2, Zic1, Pax2, Nf1, Zbtb4, R3hdm2, Hoxb4, Uri1, H2aj, Ccndbp1, Nova1, Rgs12, Zfp488, Ptpn23,
Eif3l, Taf9, Msra, Incenp, Xaf1, Wdr26, Fank1, Ell2, Dnmt1, Taf11, Fosl2, Nifk, Fam222b, Mapkap1, Prdm5, Crem, Vezt, Gon4l, Prkra, Ints12, Fgf1, Eya1, Uhrf1, Hipk1, Foxp4,
Stat4, Hmgb1, Hoxc8, Nufip2, Nabp2, Foxa1, Pds5a, Pax3, Lrrc32, Fstl3, Zpr1, Pcnp, Yaf2, Pnma8a, Cops9, Cers3, Recql4, Fancc, Fbxo5, Uba6, Ccng1, Nup43, Nr2c1, Arih2, Pou2af3,
Tsn, H3c15, Ubqln1, Ssbp2, Ticrr, Cdkl5, Mlh1, Pkn2, Socs1, Axin1, Tesc, Tle1, Sgta, Cnot7, Naa38, Ctc1, Mbnl1, Ahdc1, Tada1, Ikzf4, Bag3, Ap5z1, Shc3, Zfp112, Cenpq,
Gatad2a, Hdgfl3, Bcorl1, Hr, Zfp143, Ehmt2, Cul4b, Primpol, Mapk7, Atf5, Ppp1r8, Hmgn5b, Thoc3, Stambp, Mcidas, Homez, Hnf4a, Ogfod1, Xpo4, Sap30bp, Smc3, Hmgb2l2, Timeless, Id4, Runx1,
Psmb1, Csnk2a1, Zfp217, Bmal1, Gli2, Mak, Zfp354c, Rest, Fam32a, Hmgn3, Kdm5c, Cbx7, Suz12, Psmb6, Smndc1, Egln2, Pdxkl1, Nf2, LOC100910554, Aplf, Abtb2, Zhx2, Nucks1, Tpt1l3, Senp3,
Jade3, Prkdc, Iffo1, RGD1311745, Cers4, Tdp2, Gmeb2, Tbrg1, Cdca4, Deaf1, Fan1, H2ac12, Arf2, Senp7, Pif1, Lsm10, Gtf3c1, Phox2b, Taf6l, Zfhx3, Mysm1, Taf13, Twist2, Hmgb3, Pou5f1,
Nrf1, Blzf1, Id1, Tlk2, Ttf1, Ciao2a, Rnf40, Ighmbp2, Lgals3, Arpc2, Rrp8, Elk4, Etv5, Rgs10, Hnrnpa0, Esco2, Pla2g4c, Eya3, Nxt1, Phf1, Nsmf, Cdc40, Ogfod2, Rnf14, Ncoa3,
Gch1, Ddb2, Rnf113a1, Dyrk1a, Mob1b, Secisbp2, Ndufa13, Hsf1, Mphosph8, Snai2, Pym1, Zeb1, Nup85, Eid3, Ppil2, Med4, Rtcb, Mrfap1, Nfatc1, Smad7, Cry1, Xpa, Lysmd1, Psmc3ip, Ran,
LOC120093070, Cdca5, Zic3, Rbisl1, Pold3, Ets1, Sfr1, Khdrbs3, Nav2, Pax9, Polr3g, Agtpbp1, Dusp11, H2ac10, Rbl1, Sp100, Adrm1, Ube2n, Rhoxf13, Add1, Masp1, Tcf4, Gtf3c2, Dctpp1, H3f3a,
Hmgcs1, Rapgef5, Palm, Kctd10, Arid4a, Il15, Ldoc1, Prdm2, H3f3b, Psma6, Stx1b, Dusp18, Inpp4a, Psmg1, Park7, Pola2, Rassf2, Wdr5, Ddi2, Ccdc86, Jade1, Nr1d2, Batf3, Tceal7, Arrb1,
Nup37, Rgcc, Brd4, Ergic1, Pcif1, Sp4, Cdk2ap1, Ube2v2, Etaa1, Ralbp1, Zhx3, Cwc27, Eif4e, Zbtb10, Pbx2, Rybp, Tle4, Hat1, Klhdc3, Ccar1, Hnf1a, Anxa1, Ubl4a, Puf60, Cited1,
Arl2, Gucy1a1, Drg1, Poln, Ccnk, Serpinb10, Snrnp25, Plekhg1, Arb2a, Rbbp4l1, Mpg, Cdkn1b, Sirt6, Tmem250, Rbm3, Tkt, Fbxo45, Sgf29, Pou2f2, Grwd1, Rbm12, Anp32a, Akr1b1, Rps2, Eef1d,
Racgap1, Ubash3a, Hsf2, Nkx3-1, Brat1, Cmtr1, Loxl2, Usp11, Sec13, Tdp1, Phb1, Zmat3, Pin4, Fbxw7, Zfp24, Eif6, Cdc5l, Arih1, Phactr3, Pom121, Rtraf, Wdr27, Tiam1, Bach2, Sumo2,
LOC134486336, Rack1, Oard1, Mcm5, Edc4, Itpr3, Zbtb20, Ipmk, Arid1b, Sgo1, Atf2, Rbbp9, Ncbp2, Pou3f3, Trim41, Kansl1, Mcmbp, E2f8, Ddx11, Tgif2, Rab34, Kdm4a, Olfm4, Klhdc2, Gtf2h1,
Ubn2, Psme4, Nans, Ptpn2, Gtf2ird1, Cenpi, Hmga1, Ncoa6, Cited2, Psmd3, Orc1, Uhmk1, Katnbl1, Gsc, Pitx2, Bub3, Mapkapk5, Chchd1, Ip6k2, Zbtb38, H2ax, Foxc1, Alkbh8, Rbm14, Med15,
H1f2, Atn1, C5h1orf174, Cdk4, Scaf8, Usp15, Tcerg1, Stk40, Stat5a, Hist1h2ac, Sumo1, Mrtfa, Ppargc1b, Pak6, Cpne1, Grap2, Zfp394, Ccdc174, Foxk2, Ciita, Maff, Npas3, Polr1f, Safb, Zranb3,
Anln, Leo1, Celf2, Qki, Ints11, Dmtf1, H1f5, Tle3, Rfx5, Iqsec1, Sp2, Edf1, Niban2, Myod1, Dpy30, E2f5, Pabir1, Ercc6l2, Txnl4a, Keap1, Smarcb1, Sfi1, Nosip, Adarb2, Rbis,
Chp2, Nmd3, Ints9, Scaper, Hist1h2al1, Yy1, Bcor, Pthlh, Msx1, Rpl26, Itgb1bp1, Prkx, Phc3, Dbf4, Upf3b, Xpo5, Cbx1, Ccny, Stag2, Taf3, Gsk3b, Dclre1b, Irf2, Crtc1, Chmp2a,
Cxxc5, Ccdc12, Ncaph2, Limk2, Xrcc5, Mindy2, Zfp354a, Rrp1b, Zeb2, Hdac10, Rac1, Asf1b, Gata6, Slfn9, Phf10, Phf8, Xiap, Setdb2, Rraga, Eif5a, Hexim2, Polr2g, Taf15, Snupn, Dux4,
Klf16, Naa12, Ccnt1, Cdkn1a, Gabpa, Stat6, Tarbp2, Anp32b, Hira, E2f3, Plcb3, Med25, Cenpb, Dcaf1, Pten, Wac, Pcgf2, Med13, Zwint, Tp73, Parg, Gcc2, Zkscan4, Scrib, Cops6,
Hoxd3, Smad1, Nr1h4, Arl3, Cmpk1, Bahd1, Scmh1, Ilf2, Hnf1b, Nek2, Prkcb, Txnrd1, H1f0, Smad2, Cenpa, Tpt1l2, Tceal1, Ppp2r3c, Nfix, Cdk5, Hoxc4, Zmym2, Nsmce1, Stat1, Ahrr,
Apobec2, Hnrnpa3, Papola, Mrnip, Pik3cb, Fam114a1, Sphk2, Ptpn6, Gtf2ird2, Lig4, Mrgbp, Simc1, Foxc2, Rgs6, Nek6, Usp48, Lig1, Zfp438, Cdc27, Itpa, Pkp2, Zfp622, Nabp1, Ccdc110, Hmgb2,
Camta2, Pot1, Nedd9, Nfatc3, Nol3, Necab1, U2af1, H2az1, Ppp4r2, Brca1, Wdr5b, Mcm6, Foxa3, Rpa2, Plscr1, Ddx59, Ing2, Nfia, Nsmce2, Ube2v1l1, Tead2, Psip1, Zfp239, Hdac4, Zfp593,
Pqbp1, Hmgn1, Dot1l, Pak5, Ccnb3, Dcaf7, hist1h2ail2, Htt, Cenpu, Rfwd3, Dusp3, Hcfc1, Hdac2, Rbisl2, Mknk1, Ctdsp1, Dpf3, Nxt2, Rnf8, Brd3, Lmnb1, Zbtb21, Agap2, Shfl, Notch2,
Cxxc5l1, Jarid2, Ralyl, Sv2c, Zfp322a, Naf1, Pogz, Ssrp1, Zfp423, Cd2bp2, Alx1, H1f10, Pdxk, Mapk10, Uhrf2, Nkx2-5, Jade2, Men1, Lsm11, Ngrn, Xirp1, Cdc73, Fip1l1, Mnt, Ptpn11,
Kmt5a, Psmb4, Nrg2, Limd2, Mad2l2, Nr4a1, Coil, Fam133b, Rnf111, Rbmx, Rxrb, Gabpb1, Pik3c2a, Foxl2, Pcbp2, Ncaph, Ntmt1, Nup62, Hspb9, Eif2ak1, Pmf1, Haus3, Rbpj, Tma16, Magea10,
Mab21l2, Cpsf7, Zbtb12, Txn1, Cabyr, Pcf11, Pou3f2, Elf3, Rtf2, Rnf169, Fubp1, Ppargc1a, Rps19, Fancd2, Hnrnpm, Mki67, Celf1, Zbed6, Erbb2, Aaas, Afdn, Lyar, Supt3h, H3f3l1, Gtf3c5,
Pcgf1, LOC120097727, Rarb, Gchfr, Kpnb1, Elp1, Hist1h2af, C3h9orf78, Nfkb1, Ube2e1, Ccne1, Zfp148, Phyhip, Zmynd11, Cdk20, Tfpt, Ash2l, Slx1b, Dclre1c, Irf7, Chd8, Crtc2, Ciapin1, Tox3, Hipk2,
Pold1, Zfp26, Foxr2, C17h7orf25, Zkscan3, Usp3, Ptbp1, Vps37a, Hnrnpc, Pus1, Eid2, Tbpl1, Orai2, Pcid2, Tial1, Thap7, Ogt, Dusp4, Cactin, Faap20, Ppp6r3, Tp53bp1, Uba1, Prm1, Apold1,
Morc2, Ankrd7, Magec2, Rbx1, Nmral1, Dr1, Rmp64, Usp24, Mkln1, Rbbp8, Spidr, Zfp410, Naa11, Txnl4b, Ahr, Mcrs1, Rarg, Ubr4, Apex1, Max, Kpna2l1, Trim8, Hdgfl2, Derpc, Sh3bgrl2,
Dnmt3b, Mob2, Elac2, Snrpc, Clk3, Cuedc2, C1d, Smarca1, Psme3, Zhx1, Brip1, Psmc4, Dapk3, Svil, Rbak, Taok2, Hif1a, Syne1, Pphln1, Csnk2b, Ncoa2, Ilf3, Zbtb34, Glrx2, Chml,
Cetn2, Foxf2, Dck, Hist1h2ah, Mctp2, Hist2h2aa2, Mnda, Emd, Nrip1, Nfib, Rfc3, Cenpo, Foxm1, Ten1, Cgrrf1, Rita1, Sub1, Mzf1, Mybl2, Tcf7, Neurod4, Polr2l, Rbbp4, Nup42, Brcc3,
Dcaf17, Uimc1, Ubr5, Tpt1, Litaf, Stk11, Epas1, C2cd4a, Akirin2, Nbn, Meaf6, Mettl14, Kansl3, Usf1, Gtf2h3, Sox6, Crabp2, Cacybp, Nol4l, Skp2, Med27, Pimregl1, Myog, Mdc1, A1cf,
Cdip1, Srek1, Hmgb2l1, Gtf2i, Ell3, Nub1, Eif4ebp1, Ezhip, Dnttip1, Pax6, Usp7, Bdp1, Auts2, Fsbp, Ccnd3, Virma, Thoc5, Hif3a, Klf8, Cetn1, Brwd1, Pbxip1, Pimreg, H2ac18, Nsa2,
Xrcc1, Ccnd2, Safb2, Ppp4c, Tnpo1, Hoxb8, Nudt15, Gtf2f2, Rmnd5a, Pou3f1, Saal1, Farsb, Kdm2b, Zbtb35, Brca2, Pds5b, Kpna2, Fbxl17, Phox2a, Hist1h2ai, Rad18, Phf11, Chaf1a, St7, Nfic,
Ccnh, Rxra, Rnf2, Pip4k2b, Irf2bp1, Thyn1, Rpl5, Skap2, Dek, Bcl3, Itfg2, Pinx1, Prrc2a, Asf1a, Rps6ka6, S100a11, Hmgn2, Rp9, Rbm45, Mxi1, Spata13, Sox13, Hnrnpu, Macroh2a2, Parp4,
Bysl, Sgpp1, Magoh, Dlst, Gata3, Hltf, Pgls, Pip5k1a, Pabpn1, Sox4, Firrm, Il33, Grhl3, Per1, Esrrb, Jun, Mmachc, Mettl17, Polr1c, Ercc4, Sfpq, Smg1, Hypk, Arhgef5, Hras,
Odam

Genes annotated directly: is active in, IBA | located in, IEA; ISO (54):
- Zc3h8 (zinc finger CCCH type containing 8)
- Pir (pirin)
- Ppp4r3a (protein phosphatase 4, regulatory subunit 3A)
- Pcbp1 (poly(rC) binding protein 1)
- Lrmda (leucine rich melanocyte differentiation associated)
- Trim68 (tripartite motif containing 68)
- Noc2l (NOC2-like nucleolar associated transcriptional repressor)
- Zmiz2 (zinc finger, MIZ-type containing 2)
- Ppp4r3b (protein phosphatase 4, regulatory subunit 3B)
- Lin9 (lin-9 DREAM MuvB core complex component)
- Sugp2 (SURP and G patch domain containing 2)
- Hoxd4 (homeo box D4)
- Aim2 (absent in melanoma 2)
- Trim45 (tripartite motif-containing 45)
- Ibtk (inhibitor of Bruton tyrosine kinase)
- Fanci (FA complementation group I)
- Rad23b (RAD23 nucleotide excision repair protein B)
- Hnrnph3 (heterogeneous nuclear ribonucleoprotein H3)
- Tardbp (TAR DNA binding protein)
- Mier1 (MIER1 transcriptional regulator)
- Cep162 (centrosomal protein 162)
- Nasp (nuclear autoantigenic sperm protein)
- Palb2 (partner and localizer of BRCA2)
- Dtx3l (deltex E3 ubiquitin ligase 3L)
- Sart3 (spliceosome associated factor 3, U4/U6 recycling protein)
- Akip1 (A-kinase interacting protein 1)
- Pias4 (protein inhibitor of activated STAT, 4)
- Sirt1 (sirtuin 1)
- Fam124b (family with sequence similarity 124 member B)
- Tasor (transcription activation suppressor)
- Zfp318 (zinc finger protein 318)
- Maml2 (mastermind-like transcriptional coactivator 2)
- Macrod2 (mono-ADP ribosylhydrolase 2)
- Rad23a (RAD23 nucleotide excision repair protein A)
- Maml1 (mastermind-like transcriptional coactivator 1)
- Dtx2 (deltex E3 ubiquitin ligase 2)
- Patz1 (POZ (BTB) and AT hook containing zinc finger 1)
- Zbtb14 (zinc finger and BTB domain containing 14)
- Faap100 (FA core complex associated protein 100)
- Zmiz1 (zinc finger, MIZ-type containing 1)
- Sh3rf2 (SH3 domain containing ring finger 2)
- Mta2 (metastasis associated 1 family, member 2)
- Bcl6 (BCL6, transcription repressor)
- Mindy1 (MINDY lysine 48 deubiquitinase 1)
- Alkbh3 (alkB homolog 3, alpha-ketoglutarate-dependent dioxygenase)
- Rps6ka4 (ribosomal protein S6 kinase A4)
- Hnrnpf (heterogeneous nuclear ribonucleoprotein F)
- Arglu1 (arginine and glutamate rich 1)
- Myct1 (myc target 1)
- Hnrnpd (heterogeneous nuclear ribonucleoprotein D)
- Zbtb6 (zinc finger and BTB domain containing 6)
- Nicn1 (nicolin 1, tubulin polyglutamylase complex subunit)
- Ankrd12 (ankyrin repeat domain 12)
- Ankle1 (ankyrin repeat and LEM domain containing 1)

Genes annotated directly: located in, TAS; ISO (29):
- Akt1 (AKT serine/threonine kinase 1)
- Akt2 (AKT serine/threonine kinase 2)
- Akt3 (AKT serine/threonine kinase 3)
- Camk4 (calcium/calmodulin-dependent protein kinase IV)
- Crebbp (CREB binding lysine acetyltransferase)
- Ddit3 (DNA-damage inducible transcript 3)
- Egr1 (early growth response 1)
- Fosl1 (FOS like 1, AP-1 transcription factor subunit)
- Foxo1 (forkhead box O1)
- H3c1 (H3 clustered histone 1)
- H3c10 (H3 clustered histone 10)
- H4c1 (H4 clustered histone 1)
- H4c14 (H4 clustered histone 14)
- H4c8 (H4 clustered histone 8)
- H4cl1 (histone H4C like 1)
- Hdac1 (histone deacetylase 1)
- Hdac3 (histone deacetylase 3)
- Hist1h2ao (histone cluster 1, H2ao)
- Hist1h3b (histone cluster 1, H3b)
- Junb (JunB proto-oncogene, AP-1 transcription factor subunit)
- Kat5 (lysine acetyltransferase 5)
- Mapk8 (mitogen-activated protein kinase 8)
- Mef2a (myocyte enhancer factor 2a)
- Nfya (nuclear transcription factor Y subunit alpha)
- Nfyb (nuclear transcription factor Y subunit beta)
- Prdm4 (PR/SET domain 4)
- Prkaa2 (protein kinase AMP-activated catalytic subunit alpha 2)
- Smarca4 (SWI/SNF related BAF chromatin remodeling complex subunit ATPase 4)
- Yap1 (Yes1 associated transcriptional regulator)

Genes annotated directly: located in, ISS; IEA; ISO (32):
Abcf1 Aen Ak6 Cdkn2a Chd6 Ddx21 Eaf2 Elavl1 Exosc9 Fblim1 Fyttd1 Hnrnpl Ik Jmjd6 Lmna Maea Myc Nutf2 Ogg1 Pak1 Pes1 Pum3 Rnf112 Rorb Thrap3
Top2a Tprn Trip12 Usp28 Wdr12 Wt1 Zbtb42

Genes annotated directly: is active in, IBA (55):
LOC134486250, Pphln1-ps1, Cenpwl1, Maml3, LOC134484366, Ppp4r3cl2, LOC120100784, Zbtb45, Sugp1, LOC134486264, Npm3, Grsf1, Spin2bl1, Ppp4r3cl1, LOC102556096, Oas1b, LOC120097510, LOC134484320, Ssty1-ps5, Trmt10b, Zbtb17, Oas1h, LOC134486244, Sla, Zfp3,
LOC134486240, Ppp4r3cl3, Rps6kb2, LOC120099686, Rbm31y, Psme2, ENSRNOG00000064787, LOC134486228, Zfp865, Zfp358, Spin2b, Oas1d, Oasl, Oas2, Oasl2, Grb2, LOC134481126, Zbtb37, Zbtb24, LOC148001820, LOC120102832, Psme1, Oas1i, Zfp619l1, LOC134486234,
Trmt10c, Trim56, LOC134484462, Zbtb2, Zc3h6

Genes annotated directly: is active in, IBA | located in, ISO (47):
- Oas3 (2'-5'-oligoadenylate synthetase 3)
- Mgmt (O-6-methylguanine-DNA methyltransferase)
- Rbm48 (RNA binding motif protein 48)
- Zfp641 (zinc finger protein 641)
- Setbp1 (SET binding protein 1)
- Tasor2 (transcription activation suppressor family member 2)
- Prr13 (proline rich 13)
- Itgb3bp (integrin subunit beta 3 binding protein)
- Rps6ka1 (ribosomal protein S6 kinase A1)
- Cenpn (centromere protein N)
- Mta1 (metastasis associated 1)
- Hnrnpdl (heterogeneous nuclear ribonucleoprotein D-like)
- Cenpw (centromere protein W)
- Eid1 (EP300 interacting inhibitor of differentiation 1)
- Pias3 (protein inhibitor of activated STAT, 3)
- Zbtb33 (zinc finger and BTB domain containing 33)
- Spin1 (spindlin 1)
- Esrp1 (epithelial splicing regulatory protein 1)
- Rps6ka2 (ribosomal protein S6 kinase A2)
- Prob1 (proline-rich basic protein 1)
- Macrod1 (mono-ADP ribosylhydrolase 1)
- Spdya (speedy/RINGO cell cycle regulator family member A)
- Pias2 (protein inhibitor of activated STAT, 2)
- Mbnl2 (muscleblind-like splicing regulator 2)
- Inip (INTS3 and NABP interacting protein)
- Trmt10a (tRNA methyltransferase 10A)
- Hic2 (HIC ZBTB transcriptional repressor 2)
- Rps6kb1 (ribosomal protein S6 kinase B1)
- Ncoa5 (nuclear receptor coactivator 5)
- Wrn (WRN RecQ like helicase)
- Rnaseh2b (ribonuclease H2, subunit B)
- Mbnl3 (muscleblind-like splicing regulator 3)
- Rnps1 (RNA binding protein with serine rich domain 1)
- Prr14 (proline rich 14)
- Rnh1 (ribonuclease/angiogenin inhibitor 1)
- Smug1 (single-strand-selective monofunctional uracil-DNA glycosylase 1)
- Hexim1 (HEXIM P-TEFb complex subunit 1)
- Taf1d (TATA-box binding protein associated factor, RNA polymerase I subunit D)
- Hemgn (hemogen)
- Rps6ka3 (ribosomal protein S6 kinase A3)
- Oas1a (2'-5' oligoadenylate synthetase 1A)
- Ccdc106 (coiled-coil domain containing 106)
- Ppm1g (protein phosphatase, Mg2+/Mn2+ dependent, 1G)
- Pcbd1 (pterin-4 alpha-carbinolamine dehydratase 1)
- Esrp2 (epithelial splicing regulatory protein 2)
- Myo16 (myosin XVI)
- Thap11 (THAP domain containing 11)

Genes annotated directly: is active in, IBA | located in, IEA (4):
- AABR07025089.1
- AABR07055527.1
- Mier2 (MIER family member 2)
- Mllt11 (MLLT11, transcription factor 7 cofactor)

Genes annotated directly: is active in, IEA; ISO | located in, IEA; ISO (5):
Tut1, Polr2a, Uba2, Sae1, Myg1

Genes annotated directly: located in, TAS; IEA; ISO (11):
Foxo3, Nfyc, Sox10, Cebpb, Fosb, Jund, Sin3a, Atf4, Creb1, Hes1, Tcf12

Genes annotated directly: located in, ISS; ISO (7):
Atxn1, Cib1, Hnrnpa1, Kat7, Pola1, Rpl11, Smn1

Genes annotated directly: is active in, ISO | located in, ISO (6):
Cdk7 Fus Kpna1 Ramac Rnmt Ube2i

Genes annotated directly: located in, TAS (13):
Ppm1e, Prkab2, Mecp2, Hist1h2bg, Prkaca, Egr2, Ppp2r2d, Calm3, Calm2, Prkag2, Calm1, Camk2g, Ascl1

Genes annotated directly: located in, TAS; IEA (6):
Camkk1 Hey1 Camkk2 Lef1 Npas4 Hey2

GO term: nucleoplasm
That part of the nuclear content other than the chromosomes or the nucleolus.
Identifier: GO:0005654
Parent terms: is a cellular anatomical structure; part of nuclear lumen
Child terms with annotated genes: histone deacetylase complex (76); nuclear pre-replicative complex (2); transcription elongation factor complex (56); nuclear body (850); DNA replication preinitiation complex (13); histone methyltransferase complex (75); nuclear DNA-directed RNA polymerase complex (101); nucleoplasmic periphery of the nuclear pore complex (2)
